Compound: Tioxolone
Species: Homo sapiens
Database: DSigDB
Evidence: PubChem bioassay activity

Targets (8):
- ALPI (alkaline phosphatase, intestinal): EC50_Mean 8.33 uM
- PLA2G3 (phospholipase A2 group III)
- VDR (vitamin D receptor): Potency 28.1838 uM
- PRMT1 (protein arginine methyltransferase 1)
- ALPG (alkaline phosphatase, germ cell): EC50_Mean 12.0 uM
- GSTO1 (glutathione S-transferase omega 1)
- NFE2L2 (NFE2 like bZIP transcription factor 2): Potency 12.9953 uM
- AR (androgen receptor): Potency 29.8493 uM
